Term: dermatofibrosarcoma protuberans
Species: Homo sapiens
Database: DISEASES (Jensen lab), knowledge channel; confidence from 1 to 5
Description: A fibrosarcoma that is located in the dermis laryer of the skin and that begins as a hard nodule and grows slowly.
Identifier: DOID:3507
Synonyms: Bednar's tumor; Bednar tumor; Darier Ferrand Tumor; Darier Hoffmann Tumor; dermatofibrosarcoma; Dermatofibrosarcoma Protuberans, Giant Cell
Parent terms: is a fibrosarcoma

Genes annotated directly (3):
- ABCB7 (ATP binding cassette subfamily B member 7): confidence 5, MedlinePlus
- COL1A1 (collagen type I alpha 1 chain): confidence 5, MedlinePlus
- PDGFB (platelet derived growth factor subunit B): confidence 5, MedlinePlus
